gga-miR-460a-5p
Gallus gallus, miRDB v6.0

Method: targets predicted by MirTarget, scored from 50 to 100; a score above 80 is most likely real

Predicted targets, score 80 to 90 (101):
ACPP ADSS2 AK2 ANAPC16 AP1S2 APOLD1 APPL1 ARHGAP12 ARHGAP24 ARVCF ATP10D ATRN C16orf52 C3orf18 CDKL5 CHRDL1 CMPK2 CNTN5 COL8A1 CTCF DCLK1 DCP2 DDI2 DDX17 DDX5
DEAF1 DNAJB4 DNAJC7 DR1 DTWD2 EBF2 ETNK1 FBXO34 FIGN FOXP2 GAREM1 GET4 GHRHR-LR GRHL2 HECW2 HOMER1 HSPB3 IFIT5 IFT20 IVNS1ABP KCNG4 KCNJ1 KLF3 KLHL9 KPNA4
LCOR LOC107049174 LOC770548 LRP12 LUC7L3 MAP3K1 MYD88 MYLK NAA15 NAT8L NIT2 OSBPL2 PAPD4 PAWR PEAK1 PHACTR2 PLCH1 PLCL1 PLEKHA8 PLK4 POC1B PPA2 PREPL PRTG RAPGEF2
RCOR1 RFX7 RNF170 RORA RTFDC1 RUNX1T1 SALL3 SEPTIN8 SH3BGRL3 SLBP SLC6A1 SLIT2 SPIA3 SREK1 TAFA5 TMEM181 TRIM2 TSHZ1 TSNAX TTC3 TTPA UBE4B VPS37B WASL XG
ZFYVE26

Predicted targets, score 90 to 100 (34):
- SLAIN1 (SLAIN motif family member 1)
- RBMS3 (RNA binding motif single stranded interacting protein 3)
- ATRNL1 (attractin like 1)
- PGP (phosphoglycolate phosphatase)
- RPF2 (ribosome production factor 2 homolog)
- BCL2 (BCL2 apoptosis regulator)
- ZBTB38 (zinc finger and BTB domain containing 38)
- LOC427933 (sulfotransferase 6B1-like)
- ALKBH8 (alkB homolog 8, tRNA methyltransferase)
- MYO1E (myosin IE)
- ONECUT2 (one cut homeobox 2)
- SPRY1 (sprouty RTK signaling antagonist 1)
- SATB1 (SATB homeobox 1)
- FBN2 (fibrillin 2)
- RUNDC3B (RUN domain containing 3B)
- CTDSPL2 (CTD small phosphatase like 2)
- FGFR1OP2 (FGFR1 oncogene partner 2)
- CDCP1 (CUB domain containing protein 1)
- YWHAH (tyrosine 3-monooxygenase/tryptophan 5-monooxygenase activation protein eta)
- MFAP3L (microfibrillar associated protein 3 like)
- BCLAF3 (BCLAF1 and THRAP3 family member 3)
- MKL2 (MKL1/myocardin like 2)
- SLC38A2 (solute carrier family 38 member 2)
- SPOPL (speckle type BTB/POZ protein like)
- NFE2L2 (nuclear factor, erythroid 2 like 2)
- LARS (leucyl-tRNA synthetase)
- ATP2B1 (ATPase plasma membrane Ca2+ transporting 1)
- GGACT (gamma-glutamylamine cyclotransferase)
- PLEKHH2 (pleckstrin homology, MyTH4 and FERM domain containing H2)
- GABRG1 (gamma-aminobutyric acid type A receptor gamma1 subunit)
- NDST3 (N-deacetylase and N-sulfotransferase 3)
- RAB11FIP2 (RAB11 family interacting protein 2)
- LOC418421 (suppressor of tumorigenicity 14 protein homolog)
- FAM126B (family with sequence similarity 126 member B)

Transcript models since retired from RefSeq, score 80 or more (106):
- XM_015297705
- XM_015278740
- XM_015275169
- XM_015289489
- XM_015277127
- XM_420680
- XM_015297731
- XM_015282673
- XM_015290743
- XM_015285386
- XM_004937324
- XM_015278739
- XM_015297292
- XM_015280430
- XM_001231824
- XM_015288541
- XM_015276493
- XM_015281331
- XM_004947452
- XM_015296376
- XM_015283299
- XM_015297810
- XM_015294274
- XM_015276127
- XM_015294276
- XM_015295787
- XM_015275159
- XM_015275168
- XM_015278205
- XM_015279579
- XM_015289465
- XM_015278738
- XM_015276955
- XM_419698
- XM_015289468
- XM_015289385
- XM_015289467
- XM_015281327
- XM_015293332
- XM_015282121
- XM_015291728
- XM_015279120
- XM_015276975
- XM_015293982
- XM_015294275
- XM_015276490
- XM_004935357
- XM_015279889
- XM_015282776
- XM_015275161
- XM_015297738
- XM_015275834
- XM_015279875
- XM_424470
- XM_015275811
- XM_015289383
- XM_015282771
- XM_015289382
- XM_015289387
- XM_015278239
- XM_004938828
- XM_015297700
- XM_015275300
- XM_015302655
- XM_015294271
- XM_015278887
- XM_015285083
- XM_015284730
- XM_015291820
- XM_015276973
- XM_015282118
- XM_004945071
- XM_015276999
- XM_015275814
- XM_015284212
- XM_422601
- XM_015288401
- XM_015276360
- XM_015299207
- XM_015276489
- XM_015296411
- XM_015280426
- XM_015285272
- XM_004938296
- XM_015289386
- XM_415449
- XM_004938831
- XM_015289381
- XM_015282122
- XM_015278889
- XM_004938827
- XM_015278736
- XM_015282979
- XM_015291816
- XM_004941112
- XM_015275164
- XM_015288239
- XM_015282770
- XM_015278888
- XM_004949879
- XM_015279586
- XM_015278735
- XM_015280432
- XM_004941111
- XM_015275812
- XM_015278742
